arc post DL
Caenorhabditis elegans, Alliance of Genome Resources curated wild-type expression

Embryonic cell of pedigree ABalpaapaaa,  interface between pharynx and hypodermis, form anterior part of the buccal cavity.

Identifier: WBbt:0004570
Parent terms: is a posterior arcade cell; is a embryonic cell

Genes expressed here (1):
- pha-4 (Defective pharyngeal development protein 4): (Nematoda Life Stage, in situ reporter) PMID:31525188
